increased cholangiocyte apoptosis
Mus musculus, Mouse Genome Informatics, Mammalian Phenotype annotations of single-gene genotypes

increase in the number of epithelial cells of the bile duct undergoing programmed cell death

Identifier: MP:0012237
Parent terms: is a abnormal bile duct physiology; is a increased apoptosis

Genes whose perturbation gives this phenotype (1):
- Pkd2 (polycystin 2, transient receptor potential cation channel): Pkd2<tm1Som>/Pkd2<tm2Som> PMID:20093497
